# t-UTP complex (GO:0034455)

Organism: Homo sapiens
Source: miEAA, GO Annotations indirect mature

microRNAs (76):
- hsa-let-7a-5p
- hsa-miR-100-5p
- hsa-miR-106a-5p
- hsa-miR-106b-3p
- hsa-miR-1182
- hsa-miR-122-5p
- hsa-miR-1226-3p
- hsa-miR-1276
- hsa-miR-1279
- hsa-miR-130a-5p
- hsa-miR-143-5p
- hsa-miR-16-5p
- hsa-miR-197-3p
- hsa-miR-216b-3p
- hsa-miR-218-5p
- hsa-miR-23a-3p
- hsa-miR-23b-3p
- hsa-miR-23c
- hsa-miR-3135b
- hsa-miR-3157-5p
- hsa-miR-3163
- hsa-miR-335-3p
- hsa-miR-340-5p
- hsa-miR-342-3p
- hsa-miR-3652
- hsa-miR-3662
- hsa-miR-3667-3p
- hsa-miR-4267
- hsa-miR-4290
- hsa-miR-4299
- hsa-miR-4323
- hsa-miR-4423-5p
- hsa-miR-4430
- hsa-miR-451b
- hsa-miR-455-3p
- hsa-miR-4667-3p
- hsa-miR-4687-5p
- hsa-miR-4690-3p
- hsa-miR-4696
- hsa-miR-4733-3p
- hsa-miR-4755-5p
- hsa-miR-4781-3p
- hsa-miR-4793-3p
- hsa-miR-4796-5p
- hsa-miR-486-5p
- hsa-miR-495-3p
- hsa-miR-5006-3p
- hsa-miR-5007-3p
- hsa-miR-504-3p
- hsa-miR-508-5p
- hsa-miR-5088-3p
- hsa-miR-542-3p
- hsa-miR-5685
- hsa-miR-5688
- hsa-miR-5693
- hsa-miR-5698
- hsa-miR-615-3p
- hsa-miR-623
- hsa-miR-6499-3p
- hsa-miR-6501-3p
- hsa-miR-6501-5p
- hsa-miR-6512-3p
- hsa-miR-6720-5p
- hsa-miR-6729-3p
- hsa-miR-6734-3p
- hsa-miR-6793-3p
- hsa-miR-6795-3p
- hsa-miR-6826-3p
- hsa-miR-6868-3p
- hsa-miR-6887-3p
- hsa-miR-7-1-3p
- hsa-miR-744-3p
- hsa-miR-766-3p
- hsa-miR-7703
- hsa-miR-92a-3p
- hsa-miR-99a-5p
